Organism: Mus musculus
Source: Alliance of Genome Resources disease annotations
Evidence codes: IEA electronic annotation; TAS traceable author statement

Associated genes (5):
- Tlx2 (T cell leukemia, homeobox 2): implicated, TAS (Tlx2<tm1Htno>) PMID:9259577; TAS (Tlx2<tm1Sjk>) PMID:9176491
- Nup35 (nucleoporin 35): implicated, TAS (Nup35<m1Apb>) PMID:27427419
- Spry2 (sprouty RTK signaling antagonist 2): implicated, TAS (Spry2<tm1Ayos>) PMID:15937482
- Myh11 (myosin, heavy polypeptide 11, smooth muscle): implicated via orthology, IEA based on MYH11 (Hsa)
- Pten (phosphatase and tensin homolog): implicated, TAS (Pten<tm1Hwu>) PMID:19884655

Further genes annotated to more specific terms (9):
Chrm3, Actg2, Rrm2b, Lmod1, Mylk, Erbb3, Sgo1, Flna, Myl9

Disease: intestinal pseudo-obstruction
A colonic disease that is characterized by bowel obstruction resulting from impairment of the muscle contractions that move food through the digestive tract.
Identifier: DOID:0080072
Synonyms: chronic idiopathic intestinal pseudo-obstruction; chronic intestinal pseudo-obstruction; chronic intestinal pseudoobstruction; deficiency of argyrophil myenteric plexus; enteric neuropathy; familial visceral neuropathy, autosomal recessive
Parent terms: is a colonic disease; is a ileus; is a nervous system disease
Child terms with annotated genes: chronic atrial and intestinal dysrhythmia (1); megacystis-microcolon-intestinal hypoperistalsis syndrome (6); mitochondrial DNA depletion syndrome 8A (1); neuronal intestinal dysplasia type A (1); X-linked chronic idiopathic intestinal pseudo-obstruction (1); Familial Visceral Myopathy (6)
